Disease: systolic heart failure
Species: Homo sapiens
Database: Alliance of Genome Resources disease annotations
Description: Heart failure caused by abnormal myocardial contraction during SYSTOLE leading to defective cardiac emptying.
Identifier: DOID:9651
Synonyms: Systolic Heart Failures
Parent terms: is a congestive heart failure
Evidence codes: IDA direct assay; IEP expression pattern

Associated genes (2):
- HSPA1A (heat shock protein family A (Hsp70) member 1A): marker, IEP PMID:23564583
- NPPB (natriuretic peptide B): implicated, IDA PMID:23122795 | marker, IEP PMID:23725445
